Organism: Homo sapiens
Source: TFLink, small- and large-scale evidence

Targets (52):
- ABCA7 (ATP binding cassette subfamily A member 7)
- ALAS1 (5'-aminolevulinate synthase 1)
- AMD1 (adenosylmethionine decarboxylase 1)
- BAG6 (BAG cochaperone 6)
- BAZ1A (bromodomain adjacent to zinc finger domain 1A)
- BOLA1 (bolA family member 1)
- BRIP1 (BRCA1 interacting DNA helicase 1)
- CCNL1 (cyclin L1)
- CSDE1 (cold shock domain containing E1)
- DAPK3 (death associated protein kinase 3)
- EDEM1 (ER degradation enhancing alpha-mannosidase like protein 1)
- EFEMP2 (EGF-like fibulin extracellular matrix protein 2)
- ERCC3 (ERCC excision repair 3, TFIIH core complex helicase subunit)
- EYS (EGF-like photoreceptor maintenance factor)
- FBXL5 (F-box and leucine rich repeat protein 5)
- H2AC6 (H2A clustered histone 6)
- H2BC21 (H2B clustered histone 21)
- HNRNPC (heterogeneous nuclear ribonucleoprotein C)
- HNRNPU (heterogeneous nuclear ribonucleoprotein U)
- IQCN (IQ motif containing N)
- LRRC59 (leucine rich repeat containing 59)
- MTFR2 (mitochondrial fission regulator 2)
- MYL6 (myosin light chain 6)
- PABPC1 (poly(A) binding protein cytoplasmic 1)
- PGK1 (phosphoglycerate kinase 1)
- POMT1 (protein O-mannosyltransferase 1)
- PRKAG1 (protein kinase AMP-activated non-catalytic subunit gamma 1)
- RBM39 (RNA binding motif protein 39)
- RPL41 (ribosomal protein L41)
- RPL9 (ribosomal protein L9)
- SCG5 (secretogranin V)
- SFPQ (splicing factor proline and glutamine rich)
- SLPI (secretory leukocyte peptidase inhibitor)
- SNX22 (sorting nexin 22)
- SRSF7 (serine and arginine rich splicing factor 7)
- SYCE2 (synaptonemal complex central element protein 2)
- TAPT1 (transmembrane anterior posterior transformation 1)
- TCERG1 (transcription elongation regulator 1)
- TLDC2 (TBC/LysM-associated domain containing 2)
- TLR5 (toll like receptor 5)
- TMEM138 (transmembrane protein 138)
- TPM4 (tropomyosin 4)
- TPT1 (tumor protein, translationally-controlled 1)
- TRA2B (transformer 2 beta homolog)
- VEZF1 (vascular endothelial zinc finger 1)
- VNN3P (vanin 3, pseudogene)
- XXYLT1 (xyloside xylosyltransferase 1)
- YWHAZ (tyrosine 3-monooxygenase/tryptophan 5-monooxygenase activation protein zeta)
- ZDHHC8 (zDHHC palmitoyltransferase 8)
- ZEB2 (zinc finger E-box binding homeobox 2)
- ZNF207 (zinc finger protein 207)
- ZNHIT2 (zinc finger HIT-type containing 2)

Transcription factor: CTR9 (CTR9 component of Paf1/RNA polymerase II complex)
